InterPro Predicted Protein Domain Annotations
Organism: Homo sapiens
Source: Harmonizome
Protein domains predicted for gene products based on sequence similarity to known domain signatures

WDR1 (Nitrous oxide reductase, N-terminal)
NBAS (Neuroblastoma-amplified sequence, N-terminal)
INTS3 (Integrator complex subunit 3)
KRTAP11-1, KRTAP24-1, KRTAP3-1, KRTAP3-2, KRTAP3-3 (Keratin, high-sulphur matrix protein)
GFRA2 (Glial cell line-derived neurotrophic factor receptor alpha 2)
EIF3I (Eukaryotic translation initiation factor 3 subunit I)
ZBTB22 (Zinc finger and BTB domain-containing protein 22)
CDK2AP1, CDK2AP2 (Cyclin-dependent kinase 2-associated protein 2)
AP1M1, AP1M2, AP2M1, AP3M1, AP3M2, AP4M1 (Clathrin adaptor, mu subunit, conserved site)
POLA2 (DNA polymerase alpha, subunit B)
ICAM1, ICAM2, ICAM3, ICAM4, ICAM5 (Intercellular adhesion molecule, N-terminal)
DIS3, DIS3L, DIS3L2, HELZ2 (Ribonuclease II/R, conserved site)
FER (Tyrosine-protein kinase Fer)
FAM161A, FAM161B (Uncharacterised protein family UPF0564)
CCK, GAST (Gastrin/cholecystokinin, conserved site)
IL24 (Interleukin-24)
BANF1, BANF2 (Barrier- to-autointegration factor, BAF)
CASTOR1 (GATS-like protein 3)
CACNA1B (Voltage-dependent calcium channel, N-type, alpha-1 subunit)
IVL (Involucrin, N-terminal)
NEUROD1, NEUROD2, NEUROD4, NEUROD6 (Neurogenic differentiation factor, domain of unknown function)
LMOD3 (Leiomodin-3)
IRGC, IRGM (Immunity-related GTPases-like)
NUTM1, NUTM2A, NUTM2B, NUTM2F, NUTM2G (Nuclear Testis protein, N-terminal)
BACE2 (Peptidase A1, beta-site APP cleaving enzyme 2, BACE 2)
BMP1 (Bone morphogenetic protein 1)
HIF1AN (Hypoxia-inducible factor 1-alpha inhibitor, domain II)
ASNS, ASNSD1, GFPT1, GFPT2, PPAT (Class II glutamine amidotransferase domain)
RPL11 (Ribosomal protein L5, conserved site)
MRPL22 (Ribosomal protein L22, bacterial/chloroplast-type)
